Organism: Homo sapiens
Source: miEAA, miRTarBase mature

microRNAs (10):
- hsa-miR-574-3p
- hsa-miR-8485
- hsa-miR-4756-3p
- hsa-miR-4448
- hsa-miR-335-5p
- hsa-miR-8081
- hsa-miR-8055
- hsa-miR-3919
- hsa-miR-377-3p
- hsa-miR-6501-3p

microRNA set: PDZD2
